Gene set: EGFR
Organism: Homo sapiens
Source: Enrichr library KEA 2015
Set type: substrates of a kinase
Resource: http://amp.pharm.mssm.edu/Enrichr

Genes (72):
CALM1, GSTP1, PTPRE, BCR, CTNND1, ANXA1, ERBB2, CDK6, STAT1, EIF1B, PPP2CA, TEK, CALM2, GPRC5A, PDP1, RGS16, ARHGAP35, HDAC6, SH3BP2, PTPN1, RASA1, HCLS1, LRRK1, SYK, CALM3,
USP24, EHD1, ACTC1, PABPC1, EPS15, SCAMP1, USP9X, EHD4, FCGR2A, IFNAR2, CRK, CD33, BCAR1, EPB41, HGS, MUC1, ATM, GRB2, SHC3, CD5, GAB1, SHC1, STAM2, CTNNB1, PTK2,
MYL9, PALS2, CBL, SCAMP3, AGO2, TRIP4, FGFR1, PSMB4, NFKBIA, ENAH, EGFR, PKIA, CCDC50, EZR, PLD2, STAT5B, KDR, PLCG1, PLCG2, VAV2, PCNA, FYB1
